Organism: Rattus norvegicus
Source: miEAA, GO Annotations indirect mature

microRNAs (8):
rno-miR-141-3p, rno-miR-192-5p, rno-miR-200a-3p, rno-miR-200b-3p, rno-miR-200c-3p, rno-miR-215, rno-miR-429, rno-miR-9a-5p

microRNA set: mammillary axonal complex development (GO:0061373)
